# glycerophospholipid flippase activity

Organism: Homo sapiens
Source: Gene Ontology annotations
Aspect: molecular function
Evidence codes: NAS non-traceable author statement

Catalysis of the movement of a glycerophospholipid from the exoplasmic to the cytosolic leaflet of a membrane, using energy from the hydrolysis of ATP.

Complexes and other annotated entities (2):
- ATP8A1 (ATPase phospholipid transporting 8A1)
- ATP8B3 (ATPase phospholipid transporting 8B3): enables, NAS PMID:20961850

Further genes annotated to more specific terms (12):
- ABCA3 (ATP binding cassette subfamily A member 3)
- ABCA4 (ATP binding cassette subfamily A member 4)
- ABCB1 (ATP binding cassette subfamily B member 1)
- ATP10A (ATPase phospholipid transporting 10A (putative))
- ATP10B (ATPase phospholipid transporting 10B (putative))
- ATP11A (ATPase phospholipid transporting 11A)
- ATP11C (ATPase phospholipid transporting 11C (ATP11C blood group))
- ATP8A1 (ATPase phospholipid transporting 8A1)
- ATP8A2 (ATPase phospholipid transporting 8A2)
- ATP8B1 (ATPase phospholipid transporting 8B1)
- ATP8B2 (ATPase phospholipid transporting 8B2)
- MFSD2A (MFSD2 lysolipid transporter A, lysophospholipid)

Identifier: GO:0140333
Synonyms: glycerophospholipid flippase activity (exoplasmic to cytosolic leaflet)
Parent terms: is a flippase activity
Child terms with annotated genes: phosphatidylethanolamine flippase activity (5); phosphatidylcholine flippase activity (5); phosphatidylserine flippase activity (5); lysophosphatidylcholine flippase activity (1)
